# regulation of receptor clustering

Organism: Homo sapiens
Source: miEAA, miRPathDB GO Biological process mature

microRNAs (1):
hsa-miR-15b-5p
